Organism: Homo sapiens
Source: Harmonizome dataset GO Biological Process Annotations
Set type: biological process
Association: gene-biological process associations from curated gene annotations
Measurement: association by literature curation

Genes (23):
ATXN1, ATXN7, BMP2, BMP5, CDH3, CILP, GH1, GHRH, GHRHR, GHSR, IFT88, IGF1, IGFBP1, IGFBP2, IGFBP3, IGFBP4, IGFBP5, IGFBP6, MYORG, NKX3-1, PHIP, POU1F1, WNT1

Gene set: regulation of insulin-like growth factor receptor signaling pathway
Any process that modulates the frequency, rate or extent of insulin-like growth factor receptor signaling. (Gene Ontology, GO_0043567)
Link: http://amigo.geneontology.org/amigo/term/GO:0043567
